Organism: Homo sapiens
Source: Gene Ontology annotations
Aspect: biological process
Evidence codes: IDA direct assay; IEA electronic annotation; IGI genetic interaction; IMP mutant phenotype; ISS sequence or structural similarity; NAS non-traceable author statement; TAS traceable author statement

Genes annotated directly (25):
- CDK1 (cyclin dependent kinase 1): involved in, TAS
- CHI3L1 (chitinase 3 like 1): involved in, NAS PMID:23972995
- CTSH (cathepsin H): involved in, IDA PMID:21217776
- DUSP5 (dual specificity phosphatase 5): involved in, TAS
- DUSP6 (dual specificity phosphatase 6): involved in, TAS; IEA
- DUSP7 (dual specificity phosphatase 7): involved in, TAS; IEA
- DUSP9 (dual specificity phosphatase 9): involved in, TAS; IEA
- EGF (epidermal growth factor): involved in, IDA PMID:16314496
- FGF10 (fibroblast growth factor 10): involved in, IDA PMID:17959718
- HTR2B (5-hydroxytryptamine receptor 2B): involved in, IMP PMID:19308295; IEA
- IL13 (interleukin 13): involved in, NAS PMID:23972995
- IL13RA2 (interleukin 13 receptor subunit alpha 2): involved in, NAS PMID:23972995
- ITGAV (integrin subunit alpha V): involved in, ISS; IEA
- KARS1 (lysyl-tRNA synthetase 1): involved in, IGI with UniProtKB:Q5XIM7 PMID:19524539; IEA
- LGALS9 (galectin 9): involved in, IDA PMID:16116184
- MAP2K1 (mitogen-activated protein kinase kinase 1): involved in, TAS
- MAP2K2 (mitogen-activated protein kinase kinase 2): involved in, IMP PMID:24375836; TAS
- MAPK1 (mitogen-activated protein kinase 1): involved in, IDA PMID:15850461; IDA PMID:16314496; IEA
- MAPK3 (mitogen-activated protein kinase 3): involved in, TAS PMID:36354136; IEA
- MYC (MYC proto-oncogene, bHLH transcription factor): involved in, IDA (occurs in cardiac myoblast) PMID:15459207
- PTGER4 (prostaglandin E receptor 4): involved in, ISS
- SOX9 (SRY-box transcription factor 9): involved in, IEA; ISS PMID:21512138
- TMEM219 (transmembrane protein 219): involved in, NAS PMID:23972995
- ZFP36L1 (ZFP36 like 1 zinc finger CCCH-type): involved in, IDA PMID:25106868
- ZFP36L2 (ZFP36 like 2 zinc finger CCCH-type): involved in, IDA PMID:25106868

Genes annotated directly: involved in, IEA (6):
EDN1, CCL11, PRNP, WNK4, FGF23, SMAD4

Shown not to apply (1):
- APOA1 (apolipoprotein A1): involved in, IDA PMID:23726972

Complexes and other annotated entities (1):
- Chitinase 3-like-1-tmem219-interleukin-13 receptor-ligand alpha-2 signalling complex: involved in, NAS PMID:23972995

GO term: ERK1 and ERK2 cascade
A MAPK cascade containing at least the ERK1 or ERK2 MAP kinases. It starts with the activation of a MAP3K, and the consecutive activation of a MPK2K and of ERK1 or ERK2. The cascade can also contain an additional tier: the upstream MAP4K. The kinases in each tier phosphorylate and activate the kinase in the downstream tier. The ERK1/ERK2 cascade is activated by mitogens, growth factors, G protein-coupled receptors, and results in cellular responses such as cell proliferation, cell differentiation and development.
Identifier: GO:0070371
Synonyms: ERK1 and ERK2 signaling pathway; ERK1 and ERK2 signalling pathway; ERK1/2 cascade; extracellular signal-regulated kinase 1/2 (ERK1/2) cascade; extracellular signal-regulated kinase 1/2 cascade
Parent terms: is a MAPK cascade
